GO term: Gemini of Cajal bodies
Species: Xenopus tropicalis
Database: Gene Ontology annotations
Description: Nuclear bodies frequently found near or associated with Cajal bodies (also called coiled bodies or CBs). Gemini of coiled bodies, or 'gems', are similar in size and shape to CBs, and often indistinguishable under the microscope. Unlike CBs, gems do not contain small nuclear ribonucleoproteins (snRNPs); they contain a protein called survivor of motor neurons (SMN) whose function relates to snRNP biogenesis. Gems are believed to assist CBs in snRNP biogenesis, and to play a role in the etiology of spinal muscular atrophy (SMA).
Identifier: GO:0097504
Synonyms: Gemini of coiled bodies; Gems
Parent terms: is a nuclear body
Aspect: cellular component
Evidence codes: IEA electronic annotation

Genes annotated directly: located in, IEA (5):
- gemin2 (gem nuclear organelle associated protein 2)
- gemin6 (gem nuclear organelle associated protein 6)
- LOC100144954 (uncharacterized LOC100144954)
- smn1 (survival of motor neuron 1)
- zpr1 (ZPR1 zinc finger)
